microRNA set: PRRC2B
Species: Homo sapiens
Database: miEAA, miRTarBase mature

microRNAs (140):
hsa-let-7b-5p, hsa-miR-1252-5p, hsa-miR-1270, hsa-miR-1275, hsa-miR-1284, hsa-miR-129-5p, hsa-miR-143-3p, hsa-miR-147a, hsa-miR-181a-5p, hsa-miR-185-3p, hsa-miR-1910-5p, hsa-miR-1911-3p, hsa-miR-193b-3p, hsa-miR-198, hsa-miR-25-3p, hsa-miR-2681-5p, hsa-miR-28-5p, hsa-miR-296-3p, hsa-miR-31-5p, hsa-miR-3128, hsa-miR-3135b, hsa-miR-3139, hsa-miR-3140-3p, hsa-miR-3150b-3p, hsa-miR-3153,
hsa-miR-3163, hsa-miR-3170, hsa-miR-3184-5p, hsa-miR-32-5p, hsa-miR-3202, hsa-miR-324-3p, hsa-miR-331-3p, hsa-miR-335-3p, hsa-miR-342-5p, hsa-miR-34a-5p, hsa-miR-363-3p, hsa-miR-367-3p, hsa-miR-3680-3p, hsa-miR-3682-5p, hsa-miR-3684, hsa-miR-3975, hsa-miR-423-5p, hsa-miR-4251, hsa-miR-4260, hsa-miR-4290, hsa-miR-4446-3p, hsa-miR-4447, hsa-miR-4468, hsa-miR-4472, hsa-miR-4474-3p,
hsa-miR-4476, hsa-miR-4492, hsa-miR-4498, hsa-miR-450a-2-3p, hsa-miR-450b-5p, hsa-miR-4525, hsa-miR-4533, hsa-miR-4651, hsa-miR-4664-5p, hsa-miR-4665-5p, hsa-miR-4681, hsa-miR-4683, hsa-miR-4699-3p, hsa-miR-4723-5p, hsa-miR-4770, hsa-miR-4775, hsa-miR-4784, hsa-miR-484, hsa-miR-494-3p, hsa-miR-497-3p, hsa-miR-5000-5p, hsa-miR-5001-5p, hsa-miR-5002-5p, hsa-miR-500a-3p, hsa-miR-500a-5p,
hsa-miR-501-5p, hsa-miR-5010-5p, hsa-miR-505-3p, hsa-miR-507, hsa-miR-5187-5p, hsa-miR-518a-5p, hsa-miR-527, hsa-miR-548as-3p, hsa-miR-548aw, hsa-miR-548az-5p, hsa-miR-548b-3p, hsa-miR-548n, hsa-miR-548t-5p, hsa-miR-557, hsa-miR-5572, hsa-miR-5690, hsa-miR-5698, hsa-miR-5705, hsa-miR-6077, hsa-miR-608, hsa-miR-6081, hsa-miR-6085, hsa-miR-6088, hsa-miR-6090, hsa-miR-615-3p,
hsa-miR-620, hsa-miR-625-5p, hsa-miR-627-3p, hsa-miR-644a, hsa-miR-6506-3p, hsa-miR-651-3p, hsa-miR-658, hsa-miR-6728-5p, hsa-miR-6733-5p, hsa-miR-6737-5p, hsa-miR-6739-5p, hsa-miR-6747-5p, hsa-miR-6753-5p, hsa-miR-6756-5p, hsa-miR-6766-5p, hsa-miR-6771-3p, hsa-miR-6779-5p, hsa-miR-6804-3p, hsa-miR-6809-5p, hsa-miR-6812-5p, hsa-miR-6813-5p, hsa-miR-6819-5p, hsa-miR-6825-5p, hsa-miR-6855-5p, hsa-miR-6858-5p,
hsa-miR-6870-5p, hsa-miR-6876-5p, hsa-miR-6880-5p, hsa-miR-708-5p, hsa-miR-7106-5p, hsa-miR-7109-5p, hsa-miR-7111-5p, hsa-miR-7515, hsa-miR-762, hsa-miR-765, hsa-miR-7846-3p, hsa-miR-877-3p, hsa-miR-92a-2-5p, hsa-miR-92a-3p, hsa-miR-92b-3p
